Smith-Lemli-Opitz syndrome type 1
Homo sapiens, Enrichr library Rare Diseases AutoRIF Gene Lists

Set type: genes associated with a disease
Resource: https://amp.pharm.mssm.edu/geneshot/

Genes (28):
ABCA1, APOE, ARC, ARX, BMP2, BMP4, COIL, COL1A1, COL1A2, DHCR24, DHCR7, EBP, HSD17B7, MID1, MID2, MKS1, NF1, NPC1, NSDHL, OTX2, PAX6, PKHD1, RPE, SACS, SC5D,
SHH, SRC, SRD5A2
